FCSK (Homo sapiens): relations recorded in curated interaction databases

FCSK interacts with B4GALT2 (BioGRID) [PMID 33961781]; CIAO2A (BioGRID) [PMID 33961781]; CLEC16A (BioGRID) [PMID 36538041]; COQ3 (BioGRID) [PMID 33961781]; CUL3 (BioGRID) [PMID 35563538]; CUL4A (BioGRID) [PMID 32235678]; D2HGDH (BioGRID) [PMID 33961781]; DHCR24 (BioGRID) [PMID 33961781]; FBXL9P (BioGRID) [PMID 33961781]; FBXW5 (BioGRID) [PMID 33961781]; FPR1 (BioGRID) [PMID 33961781]; GPR182 (BioGRID) [PMID 33961781]; GPR45 (BioGRID) [PMID 33961781]; GZMH (BioGRID) [PMID 33961781]; HCST (BioGRID) [PMID 33961781]; HSPA1A (BioGRID) [PMID 33961781]; HSPA1B (BioGRID) [PMID 33961781]; HSPA1L (BioGRID) [PMID 33961781]; HSPA7 (BioGRID) [PMID 33961781]; HSPA8 (BioGRID) [PMID 33961781]; INF2 (BioGRID) [PMID 33961781]; KLK5 (IntAct/BioGRID) [PMID 26186194, 28514442]; MFSD4A (BioGRID) [PMID 33961781]; NPAS1 (BioGRID) [PMID 33961781]; NPTN (BioGRID) [PMID 33961781].
FCSK interacts with NUP210P1 (BioGRID) [PMID 33961781]; PLEKHG7 (BioGRID) [PMID 33961781]; POGZ (IntAct/BioGRID) [PMID 32296183]; PPP1R8 (BioGRID) [PMID 35831314]; PPP5C (BioGRID) [PMID 35831314]; PRKCSH (IntAct/BioGRID) [PMID 26186194, 28514442]; PRMT6 (BioGRID) [PMID 33961781]; PUDP (BioGRID) [PMID 33961781]; RNF123 (BioGRID) [PMID 33961781]; SF3B3 (BioGRID) [PMID 33961781]; TLX3 (IntAct/BioGRID) [PMID 32296183]; TRIM66 (BioGRID) [PMID 31753913]; TRIM67 (BioGRID) [PMID 36215168]; TRMU (BioGRID) [PMID 33961781]; UBXN6 (BioGRID) [PMID 33961781]; UPP1 (BioGRID) [PMID 33961781]; VAPB (BioGRID) [PMID 34948065]; VEGFD (BioGRID) [PMID 33961781].